Disease: glycosylphosphatidylinositol biosynthesis defect 16
Species: Homo sapiens
Database: Alliance of Genome Resources disease annotations
Description: An autosomal recessive intellectual developmental disorder that has material basis in homozygous or compound heterozygous mutation in the PIGC gene on chromosome 1q23.
Identifier: DOID:0081223
Synonyms: intellectual developmental disorder, autosomal recessive 62; mental retardation, autosomal recessive 62; MRT62
Parent terms: is a autosomal recessive intellectual developmental disorder; is a Glycosylphosphatidylinositol Deficiency
Evidence codes: IAGP association of genotype and phenotype

Associated genes (1):
- PIGC (phosphatidylinositol glycan anchor biosynthesis class C): implicated, IAGP
